Organism: Danio rerio
Source: Alliance of Genome Resources disease annotations
Evidence codes: IEA electronic annotation

Associated genes (2):
- b4galt1l (DP-Gal:betaGlcNAc beta 1,4- galactosyltransferase, polypeptide 1, like): implicated via orthology, IEA based on B4GALT1 (Hsa)
- b4galt1 (beta-1,4-galactosyltransferase 1): implicated via orthology, IEA based on B4GALT1 (Hsa)

Disease: congenital disorder of glycosylation type IId
A congenital disorder of glycosylation type II that has material basis in an autosomal recessive mutation of the B4GALT1 gene on chromosome 9p21.1.
Identifier: DOID:0070256
Synonyms: B4GALT1-CONGENITAL DISORDER OF GLYCOSYLATION; B4GALT1-RELATED CONDITION; CDG2D; CDG IID; CDGIID; congenital disorder of glycosylation type 2D
Parent terms: is a congenital disorder of glycosylation type II; is a autosomal recessive disease
